Organism: Homo sapiens
Source: DisGeNET, curated associations
Class: Pathologic Function

Associated genes (33):
- CA9 (carbonic anhydrase 9): score 0.40; CTD; 1 papers
- NOS3 (nitric oxide synthase 3): score 0.32; CTD; 1 papers
- ADK (adenosine kinase): score 0.31; CTD; 1 papers
- EGR1 (early growth response 1): score 0.31; CTD; 1 papers
- ACADVL (acyl-CoA dehydrogenase very long chain): score 0.30; CTD; 1 papers
- ACTB (actin beta): score 0.30; CTD; 1 papers
- AHCY (adenosylhomocysteinase): score 0.30; CTD; 1 papers
- ALDOB (aldolase, fructose-bisphosphate B): score 0.30; CTD; 1 papers
- APOA1 (apolipoprotein A1): score 0.30; CTD; 1 papers
- ATF4 (activating transcription factor 4): score 0.30; CTD; 1 papers
- ATP5F1B (ATP synthase F1 subunit beta): score 0.30; CTD; 1 papers
- BDNF (brain derived neurotrophic factor): score 0.30; CTD; 1 papers
- CPA2 (carboxypeptidase A2): score 0.30; CTD; 1 papers
- CS (citrate synthase): score 0.30; CTD; 1 papers
- CTRB1 (chymotrypsinogen B1): score 0.30; CTD; 1 papers
- SARDH (sarcosine dehydrogenase): score 0.30; CTD; 1 papers
- ESD (esterase D): score 0.30; CTD; 1 papers
- GAPDH (glyceraldehyde-3-phosphate dehydrogenase): score 0.30; CTD; 1 papers
- GNAS (GNAS complex locus): score 0.30; CTD; 1 papers
- MPO (myeloperoxidase): score 0.30; CTD; 1 papers
- NME1 (NME/NM23 nucleoside diphosphate kinase 1): score 0.30; CTD; 1 papers
- NOS1 (nitric oxide synthase 1): score 0.30; CTD; 1 papers
- NPPA (natriuretic peptide A): score 0.30; CTD; 1 papers
- PCK2 (phosphoenolpyruvate carboxykinase 2, mitochondrial): score 0.30; CTD; 1 papers
- PDYN (prodynorphin): score 0.30; CTD; 1 papers
- PLAT (plasminogen activator, tissue type): score 0.30; CTD; 1 papers
- POMC (proopiomelanocortin): score 0.30; CTD; 2 papers
- RPS2 (ribosomal protein S2): score 0.30; CTD; 1 papers
- RPS14 (ribosomal protein S14): score 0.30; CTD; 1 papers
- SOD2 (superoxide dismutase 2): score 0.30; CTD; 2 papers
- TFPI (tissue factor pathway inhibitor): score 0.30; CTD; 1 papers
- TKT (transketolase): score 0.30; CTD; 1 papers
- ALDH1L1 (aldehyde dehydrogenase 1 family member L1): score 0.30; CTD; 1 papers

Disease: Anoxia
UMLS: C0003130
